chemical compound accumulation: decreased (pentan-1-ol)
Saccharomyces cerevisiae S288C, Saccharomyces Genome Database phenotype annotations

Parent terms: is a chemical compound accumulation: decreased

Genes whose perturbation gives this phenotype (1):
- BAT1 (branched-chain-amino-acid transaminase BAT1): null, classical genetics, similar decrease in levels seen for isoamyl alcohol PMID:11341309
